Organism: Rattus norvegicus
Source: Gene Ontology annotations
Aspect: molecular function
Evidence codes: IBA biological aspect of ancestor; IEA electronic annotation; ISO sequence orthology

Genes annotated directly (4):
- Apoa1: enables, ISO
- Cdc42 (cell division cycle 42): enables, ISO
- Nr1h2: enables, IEA; ISO
- Abca12 (ATP binding cassette subfamily A member 12): enables, IBA; IEA; ISO

GO term: apolipoprotein A-I receptor binding
Binding to an apolipoprotein A-I receptor.
Identifier: GO:0034191
Parent terms: is a apolipoprotein receptor binding
